# bacterial meningitis

Organism: Homo sapiens
Source: Harmonizome dataset DISEASES Text-mining Gene-Disease Association Evidence Scores
Set type: disease
Association: gene-disease associations from automated text-mining of biomedical literature
Measurement: association by text-mining

Genes (164):
CRP, TNF, IL1B, HTRA3, ADA, IL6, MMP9, AVP, TLR2, ALB, S100B, SAMM50, LYZ, CXCL8, CASD1, TLR9, SLC15A2, MARCHF1, ENO2, IRF6, SOD2, CFP, RAPGEF1, AIFM1, PDZD11,
ICAM1, PTGDS, BDNF, TSPAN16, MYD88, C5AR1, TLR1, GLCCI1, AQP4, CARD17P, MMP8, CD248, CASP3, CD79A, OR5K2, AOAH, RICTOR, TF, TREM1, TLR4, IL10, TIMP1, OR6B2, CCL3, C5,
IRAK2, CD4, CNTF, CAMP, TGFB1, MMP3, GPI, FPR2, CLPP, FN1, LBP, CD276, MARCO, C1QTNF12, MMP2, GNPDA1, RNF19B, SELL, CDK2AP1, ZFP36, CAT, YWHAH, YWHAG, IL5RA, FAIM2,
KYNU, SAA4, NOD2, FTL, FTH1, TRIM37, CSF2, NOD1, CCL4, PIK3CG, PIK3C2A, GLUL, AADAT, GBP1, GUSB, DNAJC5, VCAM1, KYAT1, IDO1, OLFM4, PPAN, CXCL1, PHF1, CD86, IL18RAP,
MAP3K7, DPEP1, TSN, MINK1, PARD6A, HRC, CASP14, AURKAIP1, NMS, SAA1, OCLN, HEXB, CARD8, TLR5, MLYCD, CCL2, CD14, CXCL2, IL18R1, TFDP3, PYCARD, CTRC, GALE, SATB2, CP,
CXCL13, HMGB1, DYNLRB1, CCR2, ADAM17, CFAP74, HRK, TACR1, TNFSF10, PGRMC1, RPS6KA5, LARS1, FOXD3, HVCN1, TPRG1L, C3AR1, IL1R2, FBLN1, OSTC, SELP, YWHAE, ABO, AIF1, SELE, NEUROD1,
LDHA, NLRP1, CCN4, MAPKAPK2, AP2M1, CACNA1B, TNFRSF6B, SRR, SPEG, LTA, IFNB1, NOS1, MAPT, MPO
